Organism: Homo sapiens
Source: Enrichr library Rummagene transcription factors
Set type: gene sets mined from supplementary tables of open-access papers
Resource: https://rummagene.com/

Genes (186):
KIR2DP1 GSS SS18 UNC5C PSME2 RPS6KA1 KIR3DL2 SULT1A2 CTDSPL2 CSHL1 WFDC8 ST8SIA4 SULT1A4 SEMA3F PIK3C2B PCP4 RAC3 UBC PSME1 SULT1C2 PLS1 TAF1C XRCC2 KIR2DL5B VRK1
CEMIP2 ZFP28 NGF SLC14A2 KIR2DS1 KIR2DS2 GH1 KCNA4 STAP2 GP2 KIR3DS1 PNRC1 LTB4R KRT17 PLXNA3 SHB USP9Y GH2 SLC22A1 KIR2DL5A SGK3 OSMR HSPB2 TACR3 KIR3DP1
MSH3 STX16 PLXNB3 ICAM4 KLF3 SULT1A3 FOXG1 SCGB2A1 NME6 RAB5C VHL PSEN1 GDI2 MAFF UBE2B TPST1 KIR3DL1 KAT6A VASP MXD4 TNFSF10 NME4 TAPBP PPA2 CFAP263
GTPBP1 UCN RGS4 NEU3 MAP3K13 FMNL3 CSDC2 HNRNPL RPL8 SRRM2 RIMS1 TNFRSF9 NT5C2 HOXD10 MBTD1 SGCA NDST2 STEAP3 GPX1 PNMT C8orf44-SGK3 STRN NAGLU HNRNPH3 BORCS8-MEF2B
SUPT20H GAPDH SOX30 S100A13 RAD54L2 SCARB2 RBL1 MEF2B PIGB KCNK6 KIR2DS4 PRIM1 SCGB2A2 LMTK2 MYO7A YWHAB ZW10 PLEKHG3 FPR1 PRPS2 KCND3 PRKD1 MB MRPL27 MUC20
PIP5K1A SEMA3E LCMT2 NWD2 KIR3DL3 PSMB10 SUMF2 TNFSF15 RFC2 SLC14A1 SKI TESK2 MPP3 GJC1 PSMB3 TRAF2 POFUT1 KIR2DL2 KRAS INIP SULT1A1 GNAI3 MPZ GANAB UPK1B
SLC25A37 KDM6A PDE6C WNT11 HOOK2 TNPO1 CSH1 RAB13 KIR2DL4 RBBP5 KIR2DL1 KCNJ5 WHR1 UBE2L6 FAM149B1 KIR2DS5 HRC MSX1 KIR2DS3 GIPR SLC39A7 FSHR HSPB1 CSH2 WDR91
TADA2A PML HAS3 PILRB HHEX INSIG1 SPOP KIR2DL3 TEAD4 CHD8 U2AF1

Gene list: PMC5577301-in-17-237-s001.xls-AR Upregulated DEGs-Heart GSE2596 GENE AR
Study: PMC5577301, GSE2596
